Organism: Homo sapiens
Source: Enrichr library DisGeNET
Set type: genes associated with a disease
Resource: https://www.disgenet.org

Genes (141):
- ACSBG1 (acyl-CoA synthetase bubblegum family member 1)
- AKT1 (AKT serine/threonine kinase 1)
- ALK (ALK receptor tyrosine kinase)
- ANPEP (alanyl aminopeptidase, membrane)
- BCL7A (BAF chromatin remodeling complex subunit BCL7A)
- BW35
- CASP8 (caspase 8)
- CCL20 (C-C motif chemokine ligand 20)
- CCL21 (C-C motif chemokine ligand 21)
- CCL27 (C-C motif chemokine ligand 27)
- CCL5 (C-C motif chemokine ligand 5)
- CCND1 (cyclin D1)
- CCR10 (C-C motif chemokine receptor 10)
- CCR4 (C-C motif chemokine receptor 4)
- CD27 (CD27 molecule)
- CD28 (CD28 molecule)
- CD40 (CD40 molecule)
- CD40LG (CD40 ligand)
- CD7 (CD7 molecule)
- CDKN2A (cyclin dependent kinase inhibitor 2A)
- CDKN2B (cyclin dependent kinase inhibitor 2B)
- CDO1 (cysteine dioxygenase type 1)
- CKAP4 (cytoskeleton associated protein 4)
- CTLA4 (cytotoxic T-lymphocyte associated protein 4)
- CXCL11 (C-X-C motif chemokine ligand 11)
- DEFB1 (defensin beta 1)
- DEFB103B (defensin beta 103B)
- DEFB4A (defensin beta 4A)
- DIABLO (diablo IAP-binding mitochondrial protein)
- DLL1 (delta like canonical Notch ligand 1)
- DNM3 (dynamin 3)
- DPP4 (dipeptidyl peptidase 4)
- E2F1 (E2F transcription factor 1)
- ERVK-11 (endogenous retrovirus group K member 11)
- ERVK-12 (endogenous retrovirus group K member 12)
- ERVK-2 (endogenous retrovirus group K member 2)
- ERVK-22 (endogenous retrovirus group K member 22)
- ERVW-1 (endogenous retrovirus group W member 1, envelope)
- FAS (Fas cell surface death receptor)
- FGF2 (fibroblast growth factor 2)
- FLT4 (fms related receptor tyrosine kinase 4)
- FOXP3 (forkhead box P3)
- FUT4 (fucosyltransferase 4)
- GNAO1 (G protein subunit alpha o1)
- GNAS (GNAS complex locus)
- GNG8 (G protein subunit gamma 8)
- HELLS (helicase, lymphoid specific)
- HHEX (hematopoietically expressed homeobox)
- HLA-A (major histocompatibility complex, class I, A)
- HLA-B (major histocompatibility complex, class I, B)
- HLA-DPB1 (major histocompatibility complex, class II, DP beta 1)
- HLA-DQB1 (major histocompatibility complex, class II, DQ beta 1)
- HLA-DQB2 (major histocompatibility complex, class II, DQ beta 2)
- HLA-DRB1 (major histocompatibility complex, class II, DR beta 1)
- HM13 (histocompatibility minor 13)
- ICAM3 (intercellular adhesion molecule 3)
- IFNG (interferon gamma)
- IL10 (interleukin 10)
- IL13 (interleukin 13)
- IL15 (interleukin 15)
- IL16 (interleukin 16)
- IL17A (interleukin 17A)
- IL2 (interleukin 2)
- IL23A (interleukin 23 subunit alpha)
- IL32 (interleukin 32)
- IL4 (interleukin 4)
- IL6 (interleukin 6)
- IL7 (interleukin 7)
- IRF4 (interferon regulatory factor 4)
- ITGAM (integrin subunit alpha M)
- ITGB2 (integrin subunit beta 2)
- LGALS1 (galectin 1)
- LTA (lymphotoxin alpha)
- MEF2C (myocyte enhancer factor 2C)
- MIB1 (MIB E3 ubiquitin protein ligase 1)
- MIR122 (microRNA 122)
- MIR155 (microRNA 155)
- MIR223 (microRNA 223)
- MIR93 (microRNA 93)
- MKI67 (marker of proliferation Ki-67)
- MLH1 (mutL homolog 1)
- MMP2 (matrix metallopeptidase 2)
- MMP9 (matrix metallopeptidase 9)
- MT-CO2 (mitochondrially encoded cytochrome c oxidase II)
- NAV3 (neuron navigator 3)
- NFKB1 (nuclear factor kappa B subunit 1)
- NFKBIZ (NFKB inhibitor zeta)
- NKG7 (natural killer cell granule protein 7)
- NOTCH1 (notch receptor 1)
- PART1 (prostate androgen-regulated transcript 1)
- PIK3CA (phosphatidylinositol-4,5-bisphosphate 3-kinase catalytic subunit alpha)
- PIK3CB (phosphatidylinositol-4,5-bisphosphate 3-kinase catalytic subunit beta)
- PIK3CD (phosphatidylinositol-4,5-bisphosphate 3-kinase catalytic subunit delta)
- PIK3CG (phosphatidylinositol-4,5-bisphosphate 3-kinase catalytic subunit gamma)
- PLA2G4D (phospholipase A2 group IVD)
- PLS3 (plastin 3)
- PPP1R1A (protein phosphatase 1 regulatory inhibitor subunit 1A)
- PPP1R2C (PPP1R2 family member C)
- PSMB6 (proteasome 20S subunit beta 6)
- PTEN (phosphatase and tensin homolog)
- PTGS2 (prostaglandin-endoperoxide synthase 2)
- PTPRC (protein tyrosine phosphatase receptor type C)
- RAPH1 (Ras association (RalGDS/AF-6) and pleckstrin homology domains 1)
- RBM45 (RNA binding motif protein 45)
- RHOF (ras homolog family member F, filopodia associated)
- RPE65 (retinoid isomerohydrolase RPE65)
- SELL (selectin L)
- SELPLG (selectin P ligand)
- SGSM3 (small G protein signaling modulator 3)
- SOCS3 (suppressor of cytokine signaling 3)
- SS18 (SS18 subunit of BAF chromatin remodeling complex)
- STAT3 (signal transducer and activator of transcription 3)
- STAT4 (signal transducer and activator of transcription 4)
- TARP (TCR gamma alternate reading frame protein)
- TCL1A (TCL1 family AKT coactivator A)
- TCL1B (TCL1 family AKT coactivator B)
- TGFB1 (transforming growth factor beta 1)
- TGFB2 (transforming growth factor beta 2)
- TLR2 (toll like receptor 2)
- TLR4 (toll like receptor 4)
- TLR9 (toll like receptor 9)
- TNF (tumor necrosis factor)
- TNFRSF1B (TNF receptor superfamily member 1B)
- TNFRSF8 (TNF receptor superfamily member 8)
- TOX (thymocyte selection associated high mobility group box)
- TP53 (tumor protein p53)
- TP63 (tumor protein p63)
- TRB (T cell receptor beta locus)
- TRBC1 (T cell receptor beta constant 1)
- TRBV16 (T cell receptor beta variable 16)
- TRBV20OR9-2 (T cell receptor beta variable 20/OR9-2 (non-functional))
- TRBV5-7 (T cell receptor beta variable 5-7 (non-functional))
- TRG (T cell receptor gamma locus)
- TRGC1 (T cell receptor gamma constant 1)
- TRGV3 (T cell receptor gamma variable 3)
- TRIP13 (thyroid hormone receptor interactor 13)
- UCHL1 (ubiquitin C-terminal hydrolase L1)
- USP14 (ubiquitin specific peptidase 14)
- UVRAG (UV radiation resistance associated)
- VEGFC (vascular endothelial growth factor C)
- YY1 (YY1 transcription factor)

Set: Mycosis Fungoides
